# cell migration involved in metanephros development

Organism: Danio rerio
Source: ZFIN single-gene phenotypes, by affected structure or process
Aspect: biological process

The orderly movement of a cell from one site to another that will contribute to the progression of the metanephric kidney over time, from its formation to the mature organ.

Genes whose perturbation gives this phenotype (1):
- camk2g1 (calcium/calmodulin dependent protein kinase II gamma 1): (disrupted) WIK/AB + MO1-camk2g1 ZDB-PUB-200403-52

Identifier: GO:0035788
Synonyms: cell migration involved in metanephric kidney development
Parent terms: is a cell migration involved in kidney development; part of metanephros development
